Organism: Homo sapiens
Source: Enrichr library Rare Diseases AutoRIF Gene Lists
Set type: genes associated with a disease
Resource: https://amp.pharm.mssm.edu/geneshot/

Genes (101):
- CCR7 (C-C motif chemokine receptor 7)
- SERPING1 (serpin family G member 1)
- CD27 (CD27 molecule)
- TG (thyroglobulin)
- CSF3R (colony stimulating factor 3 receptor)
- BAX (BCL2 associated X, apoptosis regulator)
- C3 (complement C3)
- CAD (carbamoyl-phosphate synthetase 2, aspartate transcarbamylase, and dihydroorotase)
- CD69 (CD69 molecule)
- KLRG1 (killer cell lectin like receptor G1)
- CD4 (CD4 molecule)
- BCL2L11 (BCL2 like 11)
- MYB (MYB proto-oncogene, transcription factor)
- MARCO (macrophage receptor with collagenous structure)
- GPI (glucose-6-phosphate isomerase)
- FCGR3B (Fc gamma receptor IIIb)
- ADA (adenosine deaminase)
- PNP (purine nucleoside phosphorylase)
- CIC (capicua transcriptional repressor)
- XIAP (X-linked inhibitor of apoptosis)
- HLA-DQB1 (major histocompatibility complex, class II, DQ beta 1)
- SRI (sorcin)
- MAL (mal, T cell differentiation protein (MAL blood group))
- CDKN1A (cyclin dependent kinase inhibitor 1A)
- SPP1 (secreted phosphoprotein 1)
- EGFR (epidermal growth factor receptor)
- MAGT1 (magnesium transporter 1)
- THY1 (Thy-1 cell surface antigen)
- TNF (tumor necrosis factor)
- ARC (activity regulated cytoskeleton associated protein)
- STAT1 (signal transducer and activator of transcription 1)
- CA2 (carbonic anhydrase 2)
- DOCK8 (dedicator of cytokinesis 8)
- PIP (prolactin induced protein)
- IL2 (interleukin 2)
- RHO (rhodopsin)
- BAD (BCL2 associated agonist of cell death)
- IL10 (interleukin 10)
- CD2 (CD2 molecule)
- IL17F (interleukin 17F)
- VWF (von Willebrand factor)
- TNFRSF13B (TNF receptor superfamily member 13B)
- CASP9 (caspase 9)
- IL2RA (interleukin 2 receptor subunit alpha)
- LAT (linker for activation of T cells)
- RAB27A (RAB27A, member RAS oncogene family)
- CD19 (CD19 molecule)
- STAT3 (signal transducer and activator of transcription 3)
- IRAK4 (interleukin 1 receptor associated kinase 4)
- FADD (Fas associated via death domain)
- HP (haptoglobin)
- TNFSF10 (TNF superfamily member 10)
- CD5 (CD5 molecule)
- MTOR (mechanistic target of rapamycin kinase)
- BCL2L1 (BCL2 like 1)
- MSC (musculin)
- CASP10 (caspase 10)
- AIP (AHR interacting HSP90 co-chaperone)
- HLA-DQA1 (major histocompatibility complex, class II, DQ alpha 1)
- EDAR (ectodysplasin A receptor)
- AICDA (activation induced cytidine deaminase)
- TCF3 (transcription factor 3)
- CD44 (CD44 molecule (IN blood group))
- RAG2 (recombination activating 2)
- PGP (phosphoglycolate phosphatase)
- ICOS (inducible T cell costimulator)
- TNFAIP3 (TNF alpha induced protein 3)
- ABO (ABO, alpha 1-3-N-acetylgalactosaminyltransferase and alpha 1-3-galactosyltransferase)
- CD1A (CD1a molecule)
- CD28 (CD28 molecule)
- KRAS (KRas proto-oncogene, GTPase)
- PRKCD (protein kinase C delta)
- FASLG (Fas ligand)
- ITCH (itchy E3 ubiquitin protein ligase)
- CBL (Cbl proto-oncogene)
- HMGB1 (high mobility group box 1)
- SSB (small RNA binding exonuclease protection factor La)
- NRAS (NRAS proto-oncogene, GTPase)
- RASGRP1 (RAS guanyl releasing protein 1)
- PTEN (phosphatase and tensin homolog)
- SH2D1A (SH2 domain containing 1A)
- C2 (complement C2)
- IRAK2 (interleukin 1 receptor associated kinase 2)
- FOXP3 (forkhead box P3)
- PRF1 (perforin 1)
- INPPL1 (inositol polyphosphate phosphatase like 1)
- CD68 (CD68 molecule)
- BCL2 (BCL2 apoptosis regulator)
- UNC13D (unc-13 homolog D)
- MYC (MYC proto-oncogene, bHLH transcription factor)
- NODAL (nodal growth differentiation factor)
- LRBA (LPS responsive beige-like anchor protein)
- IL17C (interleukin 17C)
- CASP3 (caspase 3)
- CASP8 (caspase 8)
- FAS (Fas cell surface death receptor)
- CTLA4 (cytotoxic T-lymphocyte associated protein 4)
- CD40 (CD40 molecule)
- UCHL1 (ubiquitin C-terminal hydrolase L1)
- ADAMTS13 (ADAM metallopeptidase with thrombospondin type 1 motif 13)
- IL17A (interleukin 17A)

Gene set: Autoimmune lymphoproliferative syndrome
